Gene list: WP_8Q11_23_RB1CC1_COPY_NUMBER_VARIATION
Species: Homo sapiens
Database: MSigDB 2026.2.Hs, WikiPathways
Description: 8q11 23 RB1CC1 copy number variation
Exact source: WP5412

Members (16):
- ATG101 (autophagy related 101)
- ATG13 (autophagy related 13)
- ATG16L1 (autophagy related 16 like 1)
- GABARAP (GABA type A receptor-associated protein)
- GABARAPL1 (GABA type A receptor associated protein like 1)
- GABARAPL2 (GABA type A receptor associated protein like 2)
- MAP3K5 (mitogen-activated protein kinase kinase kinase 5)
- PTK2 (protein tyrosine kinase 2)
- PTK2B (protein tyrosine kinase 2 beta)
- RB1 (RB transcriptional corepressor 1)
- RB1CC1 (RB1 inducible coiled-coil 1)
- TNF (tumor necrosis factor)
- TP53 (tumor protein p53)
- TRAF2 (TNF receptor associated factor 2)
- ULK1 (unc-51 like autophagy activating kinase 1)
- WDR45B (WD repeat domain 45B)
